GO term: lipid droplet formation
Species: Arabidopsis thaliana
Database: Gene Ontology annotations
Description: A process that results in the assembly, arrangement of constituent parts of a lipid droplet.
Identifier: GO:0140042
Synonyms: adiposome formation; lipid body formation; lipid particle formation
Parent terms: is a lipid droplet organization; is a membraneless organelle assembly; part of lipid storage
Aspect: biological process
Evidence codes: IBA biological aspect of ancestor; IGI genetic interaction; IMP mutant phenotype

Genes annotated directly (8):
- AT1G29760 (Putative adipose-regulatory protein (Seipin)): acts upstream of or within, IGI with AT2G34380, AT5G16460 PMID:29203558
- AT2G34380 (Putative adipose-regulatory protein (Seipin)): acts upstream of or within, IGI with AT1G29760, AT5G16460 PMID:29203558
- AT4G26770 (Phosphatidate cytidylyltransferase family protein): involved in, IBA
- AT5G16460 (Putative adipose-regulatory protein (Seipin)): acts upstream of or within, IGI with AT1G29760, AT2G34380 PMID:29203558
- AT5G16550 (voltage-dependent L-type calcium channel subunit): involved in, IMP PMID:34244767
- CDS1 (CDP-diacylglycerol synthase 1): involved in, IBA
- CDS2 (cytidinediphosphate diacylglycerol synthase 2): involved in, IBA
- LPAT2 (lysophosphatidyl acyltransferase 2): involved in, IMP PMID:40937481
